microRNA set: GO0060413 atrial septum morphogenesis
Species: Homo sapiens
Database: miEAA, miRWalk GO mature

microRNAs (31):
hsa-miR-92a-3p, hsa-miR-26b-5p, hsa-miR-34c-5p, hsa-miR-744-5p, hsa-miR-155-5p, hsa-miR-615-3p, hsa-miR-34a-5p, hsa-miR-26a-5p, hsa-miR-16-5p, hsa-miR-130b-5p, hsa-let-7d-5p, hsa-miR-25-3p, hsa-let-7c-5p, hsa-miR-107, hsa-miR-34b-3p, hsa-miR-196a-5p, hsa-miR-200b-3p, hsa-miR-148b-3p, hsa-miR-205-5p, hsa-miR-17-5p, hsa-miR-1-3p, hsa-miR-326, hsa-miR-181c-5p, hsa-miR-183-5p, hsa-miR-181a-5p,
hsa-miR-324-5p, hsa-miR-106a-5p, hsa-miR-27b-3p, hsa-miR-128-3p, hsa-miR-124-3p, hsa-miR-30a-3p
